INSR (Homo sapiens): relations recorded in curated interaction databases

INSR interacts with AAAS (IntAct/BioGRID) [PMID 35384245]; ACP1 (BioGRID/HPRD) [PMID 1304913, 9299573]; ACSL3 (IntAct/BioGRID) [PMID 35384245]; ADAM10 (IntAct/BioGRID) [PMID 35384245]; ADAMTS1 (IntAct/BioGRID) [PMID 35384245]; ADAMTS4 (BioGRID) [PMID 33961781]; ADRB2 (HPRD) [PMID 8557631]; AFG2A (IntAct/BioGRID) [PMID 35384245]; AFG3L2 (IntAct/BioGRID) [PMID 35384245]; AGAP2 (IntAct) [PMID 21720388]; AHCY (BioGRID) [PMID 35384245]; AHSG (BioGRID/HPRD) [PMID 7906861]; AKR7A2 (BioGRID) [PMID 36736316]; ALDH3A2 (IntAct/BioGRID) [PMID 35384245]; ANKLE2 (IntAct/BioGRID) [PMID 35384245]; ANXA5 (BioGRID) [PMID 35384245]; AR (BIND) [PMID 16137620]; ARCN1 (IntAct/BioGRID) [PMID 35384245]; ARF1 (BIND/HPRD) [PMID 9197239]; ARF6 (IntAct/DIP) [PMID 17167487]; ARHGAP1 (IntAct/BioGRID) [PMID 35384245]; ARHGAP26 (HPRD) [PMID 7836419]; ARL14 (BioGRID) [PMID 35844135]; ARRB2 (IntAct/DIP/BioGRID) [PMID 19122674]; ATF2 (BIND) [PMID 15546613].
INSR interacts with ATIC (BioGRID) [PMID 25687571]; ATP6V1F (IntAct/BioGRID) [PMID 35384245]; BLVRA (BIND) [PMID 16137620]; BTNL2 (BioGRID) [PMID 33961781]; C11orf52 (BioGRID) [PMID 34079125]; C19orf25 (IntAct/BioGRID) [PMID 35384245]; C1QA (BioGRID) [PMID 33961781]; C1QB (BioGRID) [PMID 33961781]; CALM1 (HPRD) [PMID 12153558]; CALM2 (HPRD) [PMID 12153558]; CALM3 (HPRD) [PMID 12153558]; CANX (IntAct/BioGRID) [PMID 35384245]; CARM1 (BIND) [PMID 16137620]; CAV1 (IntAct/BioGRID/HPRD) [PMID 10598578, 31217420]; CAV3 (HPRD) [PMID 9756945]; CBL (HPRD) [PMID 11997497]; CCDC115 (IntAct/BioGRID) [PMID 35384245]; CCDC47 (IntAct/BioGRID) [PMID 35384245]; CCDC6 (BioGRID) [PMID 35384245]; CCDC88A (BioGRID) [PMID 25187647]; CCPG1 (IntAct/BioGRID) [PMID 35384245]; CDC37 (IntAct/BioGRID) [PMID 35384245]; CDC6 (BIND) [PMID 16109380]; CDCA3 (IntAct/BioGRID) [PMID 35384245]; CDK5RAP3 (IntAct/BioGRID) [PMID 35384245].
INSR interacts with CEACAM1 (HPRD) [PMID 10805733]; CFTR (IntAct) [PMID 36012204]; CHMP2B (IntAct/BioGRID) [PMID 35384245]; CHP1 (IntAct/BioGRID) [PMID 35384245]; CKAP4 (IntAct/BioGRID) [PMID 35384245]; CLCC1 (IntAct/BioGRID) [PMID 35384245]; CLDN11 (BIND) [PMID 15924147]; CLEC3A (IntAct/BioGRID) [PMID 28514442, 33961781]; CLGN (IntAct/BioGRID) [PMID 35384245]; CLSPN (BioGRID) [PMID 36736316]; COCH (IntAct/BioGRID) [PMID 35384245]; COLGALT1 (IntAct/BioGRID) [PMID 35384245]; COPB1 (IntAct/BioGRID) [PMID 35384245]; COPB2 (IntAct/BioGRID) [PMID 35384245]; COPE (IntAct/BioGRID) [PMID 35384245]; CPD (IntAct/BioGRID) [PMID 35384245]; CPNE9 (IntAct/BioGRID) [PMID 35384245]; CREBBP (BIND) [PMID 15829968]; CRK (IntAct/HPRD) [PMID 15522217]; CRKL (IntAct/HPRD) [PMID 15522217]; CSK (BIND/BioGRID/HPRD) [PMID 10026153]; CST1 (BioGRID) [PMID 36369321]; CTNNB1 (BIND) [PMID 15829968]; CUL3 (BioGRID) [PMID 35563538]; CYTH2 (IntAct/DIP) [PMID 17167487].
INSR interacts with CYTH3 (IntAct/DIP) [PMID 17167487]; DCN (IntAct) [PMID 24389353]; DDOST (IntAct/BioGRID) [PMID 35384245]; DDRGK1 (IntAct/BioGRID) [PMID 35384245]; DEFB135 (BioGRID) [PMID 33961781]; DHFR2 (BioGRID) [PMID 33961781]; DNAJA1 (IntAct/BioGRID) [PMID 35384245]; DNAJA2 (IntAct/BioGRID) [PMID 35384245]; DNAJA3 (IntAct/BioGRID) [PMID 35384245]; DNAJB11 (IntAct/BioGRID) [PMID 35384245]; DNAJB5 (BIND) [PMID 14690593]; DNAJC10 (IntAct/BioGRID) [PMID 35384245]; DNAJC25 (BioGRID) [PMID 33961781]; DNAJC3 (IntAct/BioGRID) [PMID 35384245]; DNASE1L1 (BioGRID) [PMID 33961781]; DNASE1L2 (IntAct/BioGRID) [PMID 28514442]; DOK1 (BioGRID/HPRD) [PMID 11551902]; DOK4 (HPRD) [PMID 12730241]; DOK5 (HPRD) [PMID 12730241]; DPP4 (BioGRID) [PMID 34709727]; DSC3 (IntAct/BioGRID) [PMID 35384245]; DUSP14 (IntAct) [PMID 28065597]; DUSP18 (IntAct/BioGRID) [PMID 28065597]; DUSP19 (IntAct/BioGRID) [PMID 28065597]; E2F4 (BIND) [PMID 11799067, 15525513, 15782160].
INSR interacts with ECEL1 (BioGRID) [PMID 33961781]; EGFR (BioGRID) [PMID 35384245]; EHBP1 (IntAct/BioGRID) [PMID 35384245]; EMC1 (IntAct/BioGRID) [PMID 35384245]; EMC2 (IntAct/BioGRID) [PMID 35384245]; EMC4 (IntAct/BioGRID) [PMID 35384245]; EMD (IntAct/BioGRID) [PMID 35384245]; ENPP1 (IntAct/BioGRID/HPRD) [PMID 10615944, 11289049]; EP300 (BIND) [PMID 16137620]; EPHA2 (IntAct/BioGRID) [PMID 35384245]; ERBB2 (BioGRID) [PMID 30898150]; ERO1B (IntAct/BioGRID) [PMID 35384245]; ESYT1 (IntAct/BioGRID) [PMID 35384245]; FABP4 (HPRD) [PMID 1648089]; FAT1 (IntAct/BioGRID) [PMID 35384245]; FBN2 (IntAct/BioGRID) [PMID 35384245]; FBXO2 (BioGRID) [PMID 33961781]; FCGR2B (BioGRID) [PMID 33961781]; FKBP10 (IntAct/BioGRID) [PMID 35384245]; FNDC3A (IntAct/BioGRID) [PMID 35384245]; FRS2 (BioGRID/HPRD) [PMID 10650943]; GAB1 (HPRD) [PMID 9658397]; GANAB (IntAct/BioGRID) [PMID 35384245]; GGH (IntAct/BioGRID) [PMID 35384245]; GJA1 (BioGRID) [PMID 34079125].
INSR interacts with GJD3 (BioGRID) [PMID 34079125]; GLA (IntAct/BioGRID) [PMID 35384245]; GLUD1 (IntAct/BioGRID) [PMID 35384245]; GNL1 (BioGRID) [PMID 7953556]; GOSR1 (IntAct/BioGRID) [PMID 35384245]; GPIHBP1 (BioGRID) [PMID 33961781]; GRAMD1A (IntAct/BioGRID) [PMID 35384245]; GRB10 (BIND/IntAct/DIP/BioGRID/HPRD) [PMID 7479769, 8621530, 9006901, 9369444, 9506989, 10871840 and 4 more]; GRB14 (IntAct/DIP/BioGRID/HPRD) [PMID 11726652, 16582879, 16934761, 19648926, 24535599]; GRB2 (IntAct/BioGRID) [PMID 7953556, 9083103, 35384245]; GRB7 (BioGRID/HPRD) [PMID 10803466]; GRP (IntAct/BioGRID) [PMID 10660596, 11136729, 11342531, 15629149, 17135270]; GXYLT1 (IntAct/BioGRID) [PMID 35384245]; HACD3 (BioGRID) [PMID 25687571]; HAX1 (IntAct/BioGRID) [PMID 35384245]; HGS (BioGRID) [PMID 17445799]; HLA-A (IntAct/BioGRID) [PMID 35384245]; HMGA1 (BIND) [PMID 15924147]; HNF1A (BIND) [PMID 14988562]; HNRNPL (BioGRID) [PMID 28611215]; HRAS (BioGRID/HPRD) [PMID 3109943]; HSD11B1 (BioGRID) [PMID 33961781]; HSD17B2 (BioGRID) [PMID 33961781]; HSP90B1 (IntAct/BioGRID) [PMID 35384245]; HSPA1A (BioGRID) [PMID 35384245].
INSR interacts with HSPA1B (BioGRID) [PMID 35384245]; HSPA4L (IntAct/BioGRID) [PMID 35384245]; HSPA5 (IntAct/BioGRID) [PMID 35384245]; HSPA7 (BioGRID) [PMID 35384245]; HSPE1 (BioGRID) [PMID 35384245]; HSPH1 (IntAct/BioGRID) [PMID 35384245]; HYOU1 (IntAct/BioGRID) [PMID 33961781, 35384245]; IDS (BioGRID) [PMID 33961781]; IGF1 (IntAct/DIP) [PMID 8452530, 26027733]; IGF1R (IntAct/DIP/BioGRID/HPRD) [PMID 7895674, 8452530, 18278056, 26027733, 27684187, 34591642 and 1 more]; IGF2 (BioGRID/HPRD) [PMID 9722981, 33961781, 36736316]; IGFL3 (BioGRID) [PMID 33961781]; INPPL1 (BioGRID) [PMID 12504111, 17620296]; INS (IntAct/DIP/HPRD) [PMID 2550426, 11278498, 12446583, 23302862, 29512653]; INSL5 (IntAct/BioGRID) [PMID 28514442, 33961781]; INSRR (IntAct/BioGRID/HPRD) [PMID 8916919, 33961781, 35384245]; IRF7 (IntAct/BioGRID) [PMID 21988832]; IRS1 (BIND/IntAct/DIP/BioGRID/HPRD) [PMID 7499194, 7935368, 8626379, 8662806, 10026153, 10455177 and 5 more]; IRS2 (BIND/IntAct/BioGRID/HPRD) [PMID 8626379, 8662806, 35384245]; ITGAV (IntAct/BioGRID) [PMID 35384245]; ITGB1 (IntAct/BioGRID) [PMID 35384245]; JAK1 (BIND/BioGRID/HPRD) [PMID 9492017, 12456798]; JAK2 (BioGRID/HPRD) [PMID 8912646, 12456798]; JPH1 (IntAct/BioGRID) [PMID 35384245]; JUN (BIND) [PMID 15546613].
INSR interacts with KAT5 (BIND) [PMID 15829968]; KCNJ2 (IntAct) [PMID 32541000]; KHDRBS1 (BioGRID/HPRD) [PMID 10437794, 11604231]; KIF5A (BioGRID) [PMID 25687571]; KNTC1 (IntAct/BioGRID) [PMID 35384245]; KRAS (IntAct/BioGRID) [PMID 30194290, 34079125]; KRT27 (HPRD) [PMID 15629149]; KRT31 (IntAct/BioGRID) [PMID 25416956]; LAMTOR1 (BioGRID) [PMID 34079125]; LEMD3 (IntAct/BioGRID) [PMID 35384245]; LGALS1 (BioGRID) [PMID 33961781]; LGALS3BP (IntAct/BioGRID) [PMID 35384245]; LGALS9 (BioGRID) [PMID 31995728, 33961781]; LRP2 (IntAct/BioGRID) [PMID 35384245]; LRRC49 (IntAct/BioGRID) [PMID 35384245]; LY6H (BioGRID) [PMID 33961781]; LY86 (BioGRID) [PMID 33961781]; LYZL1 (BioGRID) [PMID 33961781]; MAD2L1 (IntAct/BioGRID/HPRD) [PMID 9092546, 32296183, 33961781, 35384245, 36736316]; MAGT1 (IntAct/BioGRID) [PMID 35384245]; MAPK1 (BioGRID) [PMID 11409918]; MAPK3 (BioGRID/HPRD) [PMID 11409918]; MARCHF1 (BioGRID) [PMID 27577745, 34603025]; MARK2 (IntAct/BioGRID) [PMID 35384245]; MBD3 (BIND) [PMID 14633992].
INSR interacts with MCM5 (BIND) [PMID 16109380]; MECP2 (BIND) [PMID 14633992]; MED1 (BIND) [PMID 16137620]; MET (IntAct/BioGRID) [PMID 35384245]; MOK (BioGRID) [PMID 23602568]; MPZL2 (BioGRID) [PMID 28065597]; MTDH (IntAct/BioGRID) [PMID 35384245]; MUC5AC (IntAct/BioGRID) [PMID 35384245]; NAMPT (BIND) [PMID 15604363]; NAXD (BioGRID) [PMID 33961781]; NCOA1 (BIND) [PMID 16137620]; NCOA2 (BIND) [PMID 16137620]; NCOA3 (BIND) [PMID 16137620]; NDC1 (IntAct/BioGRID) [PMID 35384245]; NDUFA4 (IntAct/BioGRID) [PMID 35384245]; NIBAN2 (IntAct/BioGRID) [PMID 35384245]; NISCH (IntAct/BioGRID) [PMID 35384245]; NMS (BioGRID) [PMID 33961781]; NRAS (IntAct/BioGRID) [PMID 30194290]; NTPCR (IntAct/BioGRID) [PMID 35384245]; NTRK1 (BioGRID) [PMID 25921289]; NUP210 (IntAct/BioGRID) [PMID 35384245]; OAT (BioGRID) [PMID 35384245]; OCLN (BioGRID) [PMID 34079125]; OCRL (IntAct/BioGRID) [PMID 35384245].
INSR interacts with ORC1 (BIND) [PMID 16109380]; ORC2 (BIND) [PMID 15910003, 16109380]; ORC4 (BIND) [PMID 16109380]; OS9 (IntAct/BioGRID) [PMID 35384245]; OSBPL8 (IntAct/BioGRID) [PMID 35384245]; P4HB (IntAct/BioGRID) [PMID 35384245]; PATE1 (BioGRID) [PMID 33961781]; PCM1 (BioGRID) [PMID 35384245]; PDIA4 (IntAct/BioGRID) [PMID 35384245]; PDIA6 (IntAct/BioGRID) [PMID 35384245]; PDLIM7 (IntAct/BioGRID) [PMID 35384245]; PDZD8 (IntAct/BioGRID) [PMID 35384245]; PFKM (IntAct/BioGRID) [PMID 35384245]; PFKP (IntAct/BioGRID) [PMID 35384245]; PGRMC2 (IntAct/BioGRID) [PMID 35384245]; PIK3R1 (BIND/IntAct/DIP/BioGRID/HPRD) [PMID 1334490, 7589433, 7659087, 8567177, 8603569, 9593725 and 5 more]; PIK3R2 (IntAct/BioGRID) [PMID 35384245]; PIK3R3 (HPRD) [PMID 9524259]; PLA2G5 (BioGRID) [PMID 33961781]; PLCG1 (IntAct/BioGRID/HPRD) [PMID 9593725, 11796522, 14568990, 22974441]; PLEKHA1 (IntAct/BioGRID) [PMID 35384245]; PLOD1 (IntAct/BioGRID) [PMID 35384245]; PLXNB2 (IntAct/BioGRID) [PMID 35384245]; POLR2A (BIND) [PMID 15899964]; PON2 (IntAct/BioGRID) [PMID 26186194, 28514442, 33961781].
INSR interacts with POTEJ (IntAct/BioGRID) [PMID 35384245]; PPM1A (BioGRID) [PMID 28065597]; PPM1F (BioGRID) [PMID 28065597]; PRKAA1 (BioGRID) [PMID 25687571]; PRKAA2 (BioGRID) [PMID 25687571]; PRKCA (HPRD) [PMID 8463287]; PRKCD (BioGRID/HPRD) [PMID 11266508, 12031982]; PSMD3 (BioGRID) [PMID 36736316]; PTK2 (HPRD) [PMID 7529876]; PTK7 (IntAct/BioGRID) [PMID 35384245]; PTPN1 (IntAct/DIP/BioGRID/HPRD) [PMID 8702689, 8826975, 8999839, 11163213, 11506178, 11579209 and 14 more]; PTPN11 (IntAct/DIP/BioGRID/HPRD) [PMID 7493946, 8135823, 8895367, 9593725, 35384245]; PTPN12 (IntAct/HPRD) [PMID 8454633, 19167335]; PTPN2 (IntAct/HPRD) [PMID 12612081, 15192089]; PTPN3 (IntAct/DIP) [PMID 25728925]; PTPN6 (IntAct/BioGRID/HPRD) [PMID 7512963, 28065597]; PTPRB (IntAct) [PMID 19167335]; PTPRC (IntAct/HPRD) [PMID 1373652, 19167335]; PTPRF (HPRD) [PMID 11158333]; PTPRG (IntAct) [PMID 19167335]; PTPRJ (IntAct) [PMID 19167335]; PTPRK (IntAct/BioGRID) [PMID 19167335, 26186194, 28514442, 33961781]; PTPRO (IntAct) [PMID 19167335]; PTPRR (IntAct/BioGRID) [PMID 28065597]; QPCTL (IntAct/BioGRID) [PMID 35384245].
INSR interacts with QSOX2 (IntAct/BioGRID) [PMID 35384245]; RAB3GAP1 (IntAct/BioGRID) [PMID 35384245]; RABL3 (IntAct/BioGRID) [PMID 35384245]; RACK1 (BioGRID/HPRD) [PMID 11964397, 16382134]; RAF1 (HPRD) [PMID 11409918]; RASA1 (IntAct/BioGRID/HPRD) [PMID 1331107, 9593725]; RBL2 (BIND) [PMID 15525513]; RET (BioGRID) [PMID 35384245]; RHOB (IntAct/BioGRID) [PMID 14722096, 34079125]; RHOT2 (IntAct/BioGRID) [PMID 35384245]; RIN1 (BioGRID) [PMID 12783862]; RLN1 (BioGRID) [PMID 33961781]; RNF41 (BioGRID) [PMID 29560723]; RPN1 (IntAct/BioGRID) [PMID 35384245]; RPN2 (IntAct/BioGRID) [PMID 35384245]; RPS27A (DIP) [PMID 23354051]; RUVBL1 (BIND) [PMID 15829968]; RYK (IntAct/BioGRID) [PMID 35384245]; SCFD1 (IntAct/BioGRID) [PMID 35384245]; SCGB1D1 (IntAct/BioGRID) [PMID 28514442, 33961781]; SCO2 (IntAct/BioGRID) [PMID 35384245]; SDF2 (IntAct/BioGRID) [PMID 35384245]; SDF2L1 (IntAct/BioGRID) [PMID 33961781, 35384245]; SEC23A (IntAct/BioGRID) [PMID 35384245]; SEC23B (IntAct/BioGRID) [PMID 35384245].
INSR interacts with SEC24A (IntAct/BioGRID) [PMID 35384245]; SEC24B (IntAct/BioGRID) [PMID 35384245]; SEC61A1 (IntAct/BioGRID) [PMID 35384245]; SEC63 (IntAct/BioGRID) [PMID 35384245]; SEL1L (IntAct/BioGRID) [PMID 35384245]; SELENOF (IntAct/BioGRID) [PMID 35384245]; SEPTIN8 (IntAct/BioGRID) [PMID 35384245]; SERPINB13 (BIND) [PMID 15829968]; SERPINH1 (IntAct/BioGRID) [PMID 35384245]; SFN (BioGRID) [PMID 36736316]; SH2B1 (IntAct/BioGRID/HPRD) [PMID 9742218, 10594240, 15767667]; SH2B2 (BIND/BioGRID/HPRD) [PMID 10196204, 14690593, 15031295, 17620296]; SHC1 (BIND/IntAct/DIP/BioGRID/HPRD) [PMID 7499194, 7559507, 9083103, 9593725, 10340378, 10803466 and 1 more]; SIRT1 (IntAct) [PMID 17901049]; SLC25A22 (IntAct/BioGRID) [PMID 35384245]; SLC25A3 (IntAct/BioGRID) [PMID 35384245]; SLURP1 (BioGRID) [PMID 33961781]; SMAD2 (BioGRID/HPRD) [PMID 9092546]; SMPDL3B (IntAct) [PMID 31217420]; SNX1 (BioGRID/HPRD) [PMID 9819414]; SNX17 (BioGRID) [PMID 23382219]; SNX2 (BioGRID/HPRD) [PMID 9819414]; SNX27 (BioGRID) [PMID 23382219]; SNX4 (BioGRID/HPRD) [PMID 9819414]; SNX5 (IntAct/BioGRID) [PMID 35384245].
INSR interacts with SNX6 (BioGRID/HPRD) [PMID 11279102]; SOCS1 (BIND/BioGRID/HPRD) [PMID 11342531, 15169905, 29991678]; SOCS2 (HPRD) [PMID 10453981]; SOCS3 (BioGRID/HPRD) [PMID 12560330, 15514089]; SOCS6 (BIND/BioGRID/HPRD) [PMID 11342531]; SORBS1 (IntAct/BioGRID/HPRD) [PMID 11374898]; SP1 (BIND) [PMID 15838506]; SPR (BioGRID) [PMID 36736316]; SQSTM1 (BioGRID) [PMID 9564850, 26043024]; SRC (HPRD) [PMID 15337529]; SRPRA (IntAct/BioGRID) [PMID 35384245]; SRPRB (IntAct/BioGRID) [PMID 35384245]; SSH1 (BioGRID) [PMID 28065597]; STAT5A (BioGRID/HPRD) [PMID 12456798]; STAT5B (IntAct/BioGRID/HPRD) [PMID 9428692, 12456798]; STC2 (IntAct/BioGRID) [PMID 35384245]; STIM1 (IntAct/BioGRID) [PMID 35384245]; STIM2 (IntAct/BioGRID) [PMID 35384245]; STT3B (IntAct/BioGRID) [PMID 35384245]; STUB1 (BioGRID) [PMID 28431247, 36027913]; STX5 (IntAct/BioGRID) [PMID 35384245]; STYX (IntAct/BioGRID) [PMID 28065597]; SYAP1 (IntAct/BioGRID) [PMID 35384245]; SYNCRIP (BioGRID/HPRD) [PMID 11994298]; TACC1 (IntAct/BioGRID) [PMID 35384245].
INSR interacts with TAF1 (BIND) [PMID 15899964, 15988478]; TAFA2 (BioGRID) [PMID 33961781]; TAFA3 (IntAct/BioGRID) [PMID 28514442, 33961781]; TAFA4 (IntAct/BioGRID) [PMID 28514442, 33961781]; TBP (BIND) [PMID 16137620]; TEAD1 (IntAct/BioGRID) [PMID 21988832]; TECR (IntAct/BioGRID) [PMID 35384245]; TMEM106A (BioGRID) [PMID 33961781]; TMEM131 (IntAct/BioGRID) [PMID 35384245]; TMEM17 (IntAct/BioGRID) [PMID 26638075]; TMEM209 (IntAct/BioGRID) [PMID 35384245]; TMPRSS11B (BioGRID) [PMID 34709727]; TMPRSS2 (BioGRID) [PMID 34709727]; TMPRSS4 (BioGRID) [PMID 34709727]; TOR1AIP1 (IntAct/BioGRID) [PMID 35384245]; TP53 (BIND) [PMID 16009130]; TP53BP2 (IntAct) [PMID 17965023]; TP73 (BIND) [PMID 15893728]; TRAPPC3 (IntAct/BioGRID) [PMID 35384245]; TRAPPC9 (IntAct/BioGRID) [PMID 35384245]; TRIM13 (IntAct/BioGRID) [PMID 35384245]; TRIM25 (BioGRID) [PMID 29117863]; TRIM72 (BioGRID) [PMID 30586741]; TRPM7 (BioGRID) [PMID 35384245]; TTC13 (IntAct/BioGRID) [PMID 35384245].
INSR interacts with TXNDC5 (IntAct/BioGRID) [PMID 35384245]; UBA52 (DIP) [PMID 23354051]; UBB (DIP) [PMID 23354051]; UBC (IntAct/DIP) [PMID 23354051]; UBE2J1 (IntAct/BioGRID) [PMID 35384245]; UBQLN1 (BioGRID) [PMID 29054976]; UBQLN2 (BioGRID) [PMID 30442662]; UBXN4 (IntAct/BioGRID) [PMID 35384245]; UCHL1 (BioGRID) [PMID 35384245]; UGGT1 (IntAct/BioGRID) [PMID 35384245]; UGGT2 (IntAct/BioGRID) [PMID 35384245]; UNC5B (IntAct/BioGRID) [PMID 35384245]; UNC5CL (IntAct/BioGRID) [PMID 28514442, 33961781]; USP4 (BioGRID) [PMID 34603025]; VAPA (IntAct/BioGRID) [PMID 35384245]; VAPB (IntAct/BioGRID) [PMID 35384245]; VAV1 (BioGRID/HPRD) [PMID 7535775]; VAV3 (BioGRID/HPRD) [PMID 11094073]; VEZT (IntAct/BioGRID) [PMID 35384245]; VIRMA (BioGRID) [PMID 29507755]; VRK2 (IntAct/BioGRID) [PMID 35384245]; WDR44 (IntAct/BioGRID) [PMID 35384245]; WDR6 (IntAct/BioGRID) [PMID 35384245]; WNT3A (BioGRID) [PMID 33961781]; XRCC1 (BioGRID) [PMID 35384245].
INSR interacts with XRCC5 (BIND) [PMID 15910003]; YKT6 (IntAct/BioGRID) [PMID 35384245]; YWHAB (IntAct/HPRD) [PMID 15629149]; ZDHHC18 (BioGRID) [PMID 30658672]; ZDHHC23 (BioGRID) [PMID 30658672]; ZW10 (IntAct/BioGRID) [PMID 35384245]; ZWILCH (IntAct/BioGRID) [PMID 35384245].
INSR is in a complex with IRS1 (CORUM) [PMID 11604231, 11897402, 16307172, 16998536, 17097148, 17988211]; KHDRBS1 (CORUM) [PMID 11604231]; PIK3R1 (CORUM) [PMID 11604231, 11897402, 17097148]; SNX1 (CORUM) [PMID 9819414]; SNX2 (CORUM) [PMID 9819414]; SNX4 (CORUM) [PMID 9819414].